# RP11-536K7.3

Organism: Homo sapiens
Source: miEAA, NPInter mature

microRNAs (12):
hsa-miR-378a-5p hsa-miR-378e hsa-miR-378h hsa-miR-378f hsa-miR-136-3p hsa-miR-378c hsa-miR-378b hsa-miR-330-3p hsa-miR-422a hsa-miR-378d hsa-miR-378i hsa-miR-326
